microRNA set: NONMMUG010240
Species: Mus musculus
Database: miEAA, NPInter precursor

microRNAs (2):
- mmu-mir-23a
- mmu-mir-23b
